regulation of transmembrane transporter activity
Arabidopsis thaliana, Gene Ontology annotations

Any process that modulates the frequency, rate or extent of transmembrane transporter activity.

Identifier: GO:0022898
Parent terms: is a regulation of transmembrane transport; is a regulation of molecular function
Child terms with annotated genes: negative regulation of ion transmembrane transporter activity (2); positive regulation of ion transmembrane transporter activity (1)
Aspect: biological process
Evidence codes: IDA direct assay

Genes annotated directly (1):
- AT3G02880 (Leucine-rich repeat protein kinase family protein): involved in, IDA PMID:37146609

Further genes annotated to more specific terms (3):
- PP2CA (protein phosphatase 2CA)
- CRY1 (cryptochrome 1)
- MIZ1 (MIZU-KUSSEI-like protein (Protein of unknown function, DUF617))
